Organism: Homo sapiens
Source: Harmonizome dataset GO Biological Process Annotations 2015
Set type: biological process

Genes (7):
- APOB (apolipoprotein B)
- APOE (apolipoprotein E)
- ATM (ATM serine/threonine kinase)
- LDLR (low density lipoprotein receptor)
- LYPLA1 (lysophospholipase 1)
- LYPLAL1 (lysophospholipase like 1)
- PPT1 (palmitoyl-protein thioesterase 1)

Set: lipoprotein catabolic process
The chemical reactions and pathways resulting in the breakdown of any conjugated, water-soluble protein in which the nonprotein group consists of a lipid or lipids. (Gene Ontology, GO_0042159)
Link: http://amigo.geneontology.org/amigo/term/GO:0042159
